DMRT1 (doublesex and mab-3 related transcription factor 1)
Homo sapiens, ChEA3 tissue library, lymphatic

Content: genes co-expressed with the factor in samples of this tissue

Co-expressed genes (300):
TNFSF15, SLC6A4, AC023283.1, RP11-12A20.7, PUS10, HMGB1P20, RP11-599J14.2, ATP6V1G3, FGF14, CCL7, SRARP, RP11-506B6.7, RP11-479I16.2, RP11-113K21.1, ERO1A, TRAV38-2DV8, ATXN2, SGSM1, MRPL50P2, GJC1, PRSS12, AC113404.1, ZNF609, TYR, GATAD2B,
RP11-212D19.4, MLLT10, RPL36AP55, HHIP, NEFM, CTC-444N24.9, FAF2P1, CHCHD4P4, TMEM217, TRAJ35, HNRNPCP10, KLF3, TRBV18, AC125238.2, RPS15AP16, SUMO1P4, TMCC1, CUBN, ARHGDIG, DNAJC19P5, RP11-548K12.1, ZNF775, VN1R83P, HLA-U, AMD1P3,
TICAM1, GOLGA6L7, FTLP6, RPL37P6, RP3-399J4.2, CMIP, C4orf17, WFDC8, RP11-173A6.2, TRAJ32, LAMP3, COX6A1P2, RCVRN, GS1-184P14.2, RP11-334A14.2, TRBV24-1, RPSAP73, CCL28, RP11-332O19.2, RPS27P16, ASAP1, NLGN4Y, PSMD12P1, RPS2P45, TRAJ2,
FTH1P15, RP11-17P16.2, C7orf25, NOM1, YWHAE, C9orf85, RBAK-RBAKDN, EIF3EP2, FBXO28, CYP2F2P, RP11-349G13.1, CCNYL1, B4GALT1, AL590762.10, SEC24B, PCNPP3, RP11-730A19.5, CEBPZOS, IGKV7-3, PLBD2, AC074338.4, HMGA1P1, RECK, RP11-403B2.10, COX6CP17,
SNRPEP4, AC009065.1, TMEM51, FDX1P1, RP1-128O3.5, RPL6P27, DPRXP4, RP11-330M2.3, RP11-365D9.1, ZNF329, RP13-444K19.1, CFAP107, COX6B1P5, NPM1P26, RP11-677N16.1, MTCO3P23, DSC1, EIF3FP1, SLC10A2, IGBP1P1, RPL13AP5, LMNTD1, EFCAB14, AC073476.1, MAPK1IP1L,
SPATA32, RP11-326A13.3, RP11-1060J15.3, WDR44, TIAM2, FGFBP3, POLHP1, HSP90AB2P, SETP7, TRAJ46, TRBV7-5, RP11-744K17.8, CRIPTO3, ZPLD1, ZNF398, ZNF669, RPL21P136, RAD51AP1P1, MARK2P9, CEACAMP3, ALX4, PLET1, OR7E39P, CTD-2269E23.2, RP11-317B17.4,
RP11-568G11.5, CXCL5, AP1B1P1, RWDD4P2, TULP3, ZBTB43, RPL7P17, PGBDF, TRAJ37, RAB7A, RP11-382D8.3, FGFRL1, RPS16P5, SNRPCP4, CTB-179I1.2, RP3-366N23.4, RP3-425P12.4, PDLIM1P4, RP11-55K22.2, RP11-162G10.1, RP11-101B14.1, PRICKLE3, RP11-3J10.7, HMGN2P6, FAM27D1,
RP4-800M22.2, TMEM233, AC008759.1, FAM222B, RP11-769N21.2, OR7E162P, KCTD9P4, KRT8P23, RP11-269G24.7, CTD-2515C13.1, RP11-611O2.2, RPS26P6, RPL36AP15, AC073551.1, NDUFB4P3, TRAV12-1, AC069542.1, RP11-10D7.5, SETP1, ATP5PBP1, FMO8P, RPL12P21, PPP1R10, MTND5P25, NSRP1,
ANKRD16, CTD-2547L16.3, SPMIP8, DDI2, RP11-330L19.2, CXADR, HMGB3P6, RP11-101B14.4, GDF5-AS1, TMEM236, DCLK3, ARB2BP, AL022345.7, NWD1, COX20P1, ZNF747, CLEC4GP1, FNDC7, RPL5P30, KPNA1, BCLAF1P1, ANKRD31, ANGPTL7, AC108463.2, BAZ1A,
MANSC1, PPP2R2A, FOXJ3, SEC14L5, RP11-347J14.4, NT5DC3, RP11-665C16.1, DCAKD, TXNDC2, TRAJ29, FAM9A, CD300E, CLDN11, PHKA1P1, B3GNT4, ATF6, ELOCP19, BNIP5, RP11-713H12.1, CNOT4, IZUMO1, NAF1, IGHVII-28-2, CTD-2501B8.1, OR4D10,
VN1R65P, SERTM1, SMR3B, OR7A5, RP13-580B18.1, MTCO3P44, CLLU1, LETM2, GARIN2, TRAJ21, GOLGA2P4, BRAF, MTND2P19, RPL13P4, RP11-292B8.2, CTD-2010I16.1, RPL23AP55, FCF1P7, TRAV39, ABBA01000934.1, DPY19L2P5, RP11-405L18.4, TNIK, GARRE1, ZHX2,
RP11-635N19.2, ANKRD26P1, HNRNPA3P13, RP11-568K15.2, E2F6P2, MTCO2P30, RP11-358L22.2, IL1RN, CXCL1, PROSER3, CTD-2083E4.5, RP11-328C8.2, OTOF, RP11-392O18.2, RP11-136I13.2, UBE2R2, NFAT5, MTCO1P4, MKRN9P, DYNLL1P2, OPN1LW, DDX11L8, CCDC174, LA16C-431H6.6, CTD-2613O8.1
